Gene list: PMC5884424-NIHMS74384-supplement-Supplementary Table 5.Xlsx-Deg HSC Vs GMP up-Unnamed 0
Species: Homo sapiens
Database: Enrichr library Rummagene signatures
Study: PMC5884424
Set type: gene sets mined from supplementary tables of open-access papers
Resource: https://rummagene.com/

Labelled up (116):
- HYLS1 (HYLS1 centriolar and ciliogenesis associated)
- CCNH (cyclin H)
- EVA1C (eva-1 homolog C)
- NR4A1 (nuclear receptor subfamily 4 group A member 1)
- EGLN3 (egl-9 family hypoxia inducible factor 3)
- CTNNA1 (catenin alpha 1)
- IGF2BP2 (insulin like growth factor 2 mRNA binding protein 2)
- PER1 (period circadian regulator 1)
- ZMYND8 (zinc finger MYND-type containing 8)
- MYL9 (myosin light chain 9)
- PDLIM3 (PDZ and LIM domain 3)
- FLT1 (fms related receptor tyrosine kinase 1)
- RIC3 (RIC3 acetylcholine receptor chaperone)
- MAGEE1 (MAGE family member E1)
- WBP2NL (WBP2 N-terminal like)
- TSC22D2 (TSC22 domain family member 2)
- ANXA3 (annexin A3)
- SLC6A16 (solute carrier family 6 member 16)
- ARHGAP20 (Rho GTPase activating protein 20)
- USP18 (ubiquitin specific peptidase 18)
- TM2D3 (TM2 domain containing 3)
- NRIP1 (nuclear receptor interacting protein 1)
- BMERB1 (bMERB domain containing 1)
- KLF10 (KLF transcription factor 10)
- SRPX2 (sushi repeat containing protein X-linked 2)
- GATA3 (GATA binding protein 3)
- ZNF532 (zinc finger protein 532)
- MYCT1 (MYC target 1)
- FBXO38 (F-box protein 38)
- CRHBP (corticotropin releasing hormone binding protein)
- CHRM3 (cholinergic receptor muscarinic 3)
- NPR3 (natriuretic peptide receptor 3)
- ABCA13 (ATP binding cassette subfamily A member 13)
- CNKSR3 (CNKSR family member 3)
- IL18BP (interleukin 18 binding protein)
- SOCS2 (suppressor of cytokine signaling 2)
- VSIR (V-set immunoregulatory receptor)
- HMGA2 (high mobility group AT-hook 2)
- PREX2 (phosphatidylinositol-3,4,5-trisphosphate dependent Rac exchange factor 2)
- ZNF184 (zinc finger protein 184)
- SPINT1 (serine peptidase inhibitor, Kunitz type 1)
- SLC2A14 (solute carrier family 2 member 14)
- EPOR (erythropoietin receptor)
- MLLT3 (MLLT3 super elongation complex subunit)
- BTG2 (BTG anti-proliferation factor 2)
- AFF1 (ALF transcription elongation factor 1)
- MEIS1 (Meis homeobox 1)
- CXCL10 (C-X-C motif chemokine ligand 10)
- SLC2A3 (solute carrier family 2 member 3)
- MDK (midkine)
- OXNAD1 (oxidoreductase NAD binding domain containing 1)
- HIF3A (hypoxia inducible factor 3 subunit alpha)
- EMCN (endomucin)
- PXDC1 (PX domain containing 1)
- RASSF6 (Ras association domain family member 6)
- LIMS1 (LIM zinc finger domain containing 1)
- SGIP1 (SH3GL interacting endocytic adaptor 1)
- TSC22D3 (TSC22 domain family member 3)
- GDPD1 (glycerophosphodiester phosphodiesterase domain containing 1)
- NR4A2 (nuclear receptor subfamily 4 group A member 2)
- RSRP1 (arginine and serine rich protein 1)
- CLEC14A (C-type lectin domain containing 14A)
- GFOD1 (Gfo/Idh/MocA-like oxidoreductase domain containing 1)
- FREM1 (FRAS1 related extracellular matrix 1)
- F11R (F11 receptor)
- NFIA (nuclear factor I A)
- NLRP1 (NLR family pyrin domain containing 1)
- DCAF8 (DDB1 and CUL4 associated factor 8)
- TANC1 (tetratricopeptide repeat, ankyrin repeat and coiled-coil containing 1)
- RBM5 (RNA binding motif protein 5)
- MYH10 (myosin heavy chain 10)
- NPAS3 (neuronal PAS domain protein 3)
- HLA-DQB2 (major histocompatibility complex, class II, DQ beta 2)
- CD164 (CD164 molecule)
- USP41P (ubiquitin specific peptidase 41, pseudogene)
- PHACTR1 (phosphatase and actin regulator 1)
- HLF (HLF transcription factor, PAR bZIP family member)
- ZNF334 (zinc finger protein 334)
- PPP2R5C (protein phosphatase 2 regulatory subunit B'gamma)
- COL6A2 (collagen type VI alpha 2 chain)
- RNASE1 (ribonuclease A family member 1, pancreatic)
- RAB27B (RAB27B, member RAS oncogene family)
- ETS1 (ETS proto-oncogene 1, transcription factor)
- ARHGAP31 (Rho GTPase activating protein 31)
- GALM (galactose mutarotase)
- MCF2L (MCF.2 cell line derived transforming sequence like)
- HLA-DQB1 (major histocompatibility complex, class II, DQ beta 1)
- MECOM (MDS1 and EVI1 complex locus)
- AMPD3 (adenosine monophosphate deaminase 3)
- DRC11 (dynein regulatory complex subunit 11)
- CYTL1 (cytokine like 1)
- ZNF394 (zinc finger protein 394)
- PLAT (plasminogen activator, tissue type)
- NFIB (nuclear factor I B)
- NKAIN2 (sodium/potassium transporting ATPase interacting 2)
- EPPK1 (epiplakin 1)
- PCDH9 (protocadherin 9)
- TRIM32 (tripartite motif containing 32)
- ASAP1 (ArfGAP with SH3 domain, ankyrin repeat and PH domain 1)
- MITD1 (microtubule interacting and trafficking domain containing 1)
- PFN2 (profilin 2)
- FARP2 (FERM, ARH/RhoGEF and pleckstrin domain protein 2)
- FGFR1OP2 (FGFR1 oncogene partner 2)
- HES1 (hes family bHLH transcription factor 1)
- GADD45A (growth arrest and DNA damage inducible alpha)
- IRF1 (interferon regulatory factor 1)
- SYTL4 (synaptotagmin like 4)
- PIR (pirin)
- MMRN1 (multimerin 1)
- SLC22A17 (solute carrier family 22 member 17)
- AGO3 (argonaute RISC catalytic component 3)
- PARP8 (poly(ADP-ribose) polymerase family member 8)
- LPP (LIM domain containing preferred translocation partner in lipoma)
- RAPGEF2 (Rap guanine nucleotide exchange factor 2)
- CACNA1F (calcium voltage-gated channel subunit alpha1 F)
- ELMO1 (engulfment and cell motility 1)
